Organism: Homo sapiens
Source: Enrichr library BioPlex 2017
Set type: proteins that physically interact with the named protein or belong to its complex
Resource: http://bioplex.hms.harvard.edu/

Genes (15):
- AIRE (autoimmune regulator)
- ZIC1 (Zic family zinc finger 1)
- CDK15 (cyclin dependent kinase 15)
- RNF25 (ring finger protein 25)
- MRPL38 (mitochondrial ribosomal protein L38)
- SINHCAF (SIN3-HDAC complex associated factor)
- CA8 (carbonic anhydrase 8 (inactive))
- KHDC4 (KH domain containing 4, pre-mRNA splicing factor)
- PDE4DIP (phosphodiesterase 4D interacting protein)
- ZNF354C (zinc finger protein 354C)
- KCNIP2 (potassium voltage-gated channel interacting protein 2)
- PHAF1 (phagophore assembly factor 1)
- CD22 (CD22 molecule)
- STARD13 (StAR related lipid transfer domain containing 13)
- TBC1D22B (TBC1 domain family member 22B)

Gene set: S100A7
